Organism: Homo sapiens
Source: Harmonizome dataset GO Molecular Function Annotations 2025
Set type: molecular function
Association: gene-molecular function associations from curated gene annotations
Measurement: association by literature curation

Genes (28):
KCNJ16, KCNJ4, KCNJ18, ABCC9, KCNN3, KCNJ3, KCNJ8, KCNH7, KCNJ10, KCNJ9, KCNH2, KCNK6, KCNJ13, KCNJ5, KCNJ6, KCNN2, KCNJ12, KCNJ2, KCNJ15, KCNK1, KCNE2, KCNH3, KCNH6, ABCC8, KCNJ11,
KCNJ1, KCNN1, KCNJ14

Set: inward rectifier potassium channel activity
Catalysis of the transmembrane transfer of a potassium ion by an inwardly-rectifying voltage-gated channel. An inwardly rectifying current-voltage relation is one where at any given driving force the inward flow of K+ ions exceeds the outward flow for the opposite driving force. The inward-rectification is due to a voltage-dependent block of the channel pore by a specific ligand or ligands, and as a result the macroscopic conductance depends on the difference between membrane voltage and the K+ equilibrium potential rather than on membrane voltage itself. (Gene Ontology, GO_0005242)
Link: http://amigo.geneontology.org/amigo/term/GO:0005242
